Organism: Candida albicans SC5314
Source: Gene Ontology annotations
Aspect: biological process
Evidence codes: IBA biological aspect of ancestor

Genes annotated directly (1):
- CAALFM_C303680WA (sphinganine-1-phosphate aldolase): involved in, IBA

Further genes annotated to more specific terms (2):
- YDC1 (alkaline dihydroceramidase)
- CAALFM_C201660CA (uncharacterized protein)

GO term: sphingolipid catabolic process
The chemical reactions and pathways resulting in the breakdown of sphingolipids, any of a class of lipids containing the long-chain amine diol sphingosine or a closely related base (a sphingoid).
Identifier: GO:0030149
Synonyms: sphingolipid breakdown; sphingolipid catabolism; sphingolipid degradation
Parent terms: is a sphingolipid metabolic process; is a lipid catabolic process
Child terms with annotated genes: ceramide catabolic process (1); sphingoid catabolic process (1)
